# Pulmonary Surfactant Metabolism Dysfunction 4

Organism: Homo sapiens
Source: Rat Genome Database disease ontology annotations
Evidence codes: EXP inferred from experiment; IAGP association of genotype and phenotype

Genes annotated directly (1):
- CSF2RA (colony stimulating factor 2 receptor subunit alpha): EXP from CTD; IAGP from ClinVar; IAGP from OMIM; 7 more

Identifier: DOID:9005853
Synonyms: congenital pulmonary alveolar proteinosis 4; CSF2RA Deficiency; CSF2RA-RELATED CONDITION; PAP due to CSF2RA Deficiency; SMDP4
Parent terms: is a X-linked monogenic disease; is a Congenital Pulmonary Alveolar Proteinosis
